# DOT1L (DOT1 like histone lysine methyltransferase)

Organism: Homo sapiens
Source: ChEA3 tissue library, lung
Content: genes co-expressed with the factor in samples of this tissue

Co-expressed genes (300):
REXO1 SF1 SETD1B ZNF316 NCOR2 FBRSL1 FUS ILF3 HDAC7 MTA1 TAF1C ANAPC2 TSC2 SRRM2 ZMIZ2 MLLT1 MAN2C1 CAPN15 TMEM94 KMT2B RP11-958N24.1 KMT2D PKD1P1 SBNO2 CRAMP1
ACIN1 DNM2 GAK MBD6 TUBGCP6 GIGYF1 SNRNP70 CSNK1D AGAP3 ASXL1 CEP170B CPSF7 PHF2 TENT4A CIC GSE1 ADGRL1 PRRC2B LENG8 MIDN NRBP2 TLNRD1 PRR12 SBF1 MLLT6
SUGP2 UPF1 ARHGEF2 EML3 VEGFA MATCAP1 DOCK6 ATN1 EHBP1L1 ENGASE SREBF2 INF2 MAP3K11 FHOD1 ZCCHC14 DMPK RAB11FIP3 NBEAL2 WIZ CDC42BPG INTS1 SEC16A VAV2 KHSRP DENND4B
CCAR2 RGL3 SYMPK PIEZO1 SHANK3 CAMKK2 TNK2 SFSWAP ABR INPPL1 HNRNPUL2 TNRC18 RP11-1212A22.1 PNPLA7 DDX39B CNTROB SIN3B DVL3 ARAP1 DAB2IP ZMIZ1 ACAP3 ARHGEF17 BAHCC1 DHX38
DENND3 MINK1 PKD1 CASKIN2 SRCAP CNOT12 HIRA RABL6 PABPN1 ATXN2L HNRNPD PACS2 TYK2 SKI LMTK1 CPSF1 FAM193B SAFB2 GRIPAP1 ALS2CL PLEKHH3 CHERP HNRNPA3 PHRF1 PI4KA
MED25 DYNLL2 FLYWCH1 NUMA1 EPS8L2 EP400 ARVCF WDR6 POGZ SRF RIPOR1 NOTCH1 POM121 SH2B1 ZDHHC8 LMNTD2 PPP1R26 RERE ANO8 PLEKHM2 LTBP3 PPP1R12C MAP3K6 XRCC3 PCNX3
LAMA5 DVL1 TNPO2 PRRC2A MKNK2 NPHP4 ARHGEF10L FBRS RAI1 SCRIB BAG6 MGRN1 OTUD3 HTT MAPK8IP3 GNA11 RNF44 SEMA3B TAOK2 AKT1 AP3D1 ARID1A HCFC1 CCDC85C ZNF512B
TJAP1 SUPT6H MUM1 TPCN1 TET3 CABIN1 PTBP1 JMJD7-PLA2G4B PPP6R2 ARHGDIA SGSM2 STRN4 HEXD HNRNPL KIFC2 KDM2A MYO15B GABBR1 RCC2 MAST2 BCL9L CCDC188 RTEL1-TNFRSF6B MROH1 TOM1L2
FOXP4 PLCB3 HNRNPA0 SMARCA4 VARS2 TLE2 AKAP17A FAAP100 AGRN PI4KAP2 EVPL PLXNA1 KLHL29 OBSCN PLXNB1 NIBAN2 CLK2 CLASRP CTBP1 SRRT HNRNPM ZNF598 CREBBP RP11-514P8.6 SLC19A1
KHNYN MLXIP EME2 INPP5E MIB2 SAMD4B PPARD MZF1 AC000078.5 LRP5 SAFB STK11 RAPGEF1 ARAP3 KDM6B PACSIN2 PLXNB2 SORBS3 FASN MPRIP TELO2 PNN NKX2-1 PNPLA6 SLC5A9
FOXK2 RP11-1212A22.4 TRIM25 TAF4 UBQLN4 CNOT3 UBP1 CEP131 SLC26A1 CRIPAK MDC1 CDK18 TBC1D10B BRD4 YJEFN3 SCAF1 BTBD2 KAT2A ZC3H18 CICP14 BAZ2A AKAP8 PLXND1 MSL1 AP2A2
TNS2 PKN3 RP11-486B10.4 WDR90 USP19 PITPNM2 TMEM63B ZC3H7B SNAPC4 ICAM5 LZTR1 KDM5C LMNA SH3GLB2 GATAD2A FAM156A AC138969.4 ZSCAN18 NPIPA1 PPIL2 SMPD4 ITPR3 GMEB2 BRF1 CDH24
